Factor: OSR2 (odd-skipped related transciption factor 2)
Species: Homo sapiens
Database: ChIP-Atlas target genes
Method: ChIP-seq peaks within 1 kb of the transcription start site, averaged over public experiments; at most 1,000 genes are listed

Genes ranked by mean peak score (1000):
RABGAP1L, TSC22D4, LRRC8B, ISG20, PDE11A, CAMKK1, FAM20C, IPO4, TMEM267, PKIB, ORC4, MBD5, PIK3R4, HNRNPD, AGFG2, PHACTR4, CPN2, SNU13, CFAP206, ST7, HOXA9, CDC73, MATR3, TYK2, TNC,
P4HB, MRPL48, IL17F, SPDYE14, SPDYE10, SETDB2, CAB39L, MRTFB, MAP7, KIAA0319, VPS25, CUL4B, LY6K, CORO2B, LTN1, RAI14, TTI2, ADD3, CDKL5, PNPLA7, TARS1, DAB1, PIP4P2, SKIC8, CREM,
CLSTN1, SLC27A3, ZMAT3, H4C2, FGD4, CC2D1B, EMX2, PPIC, ST6GALNAC2, CITED2, DUSP1, RNF144B, ARHGEF18, ATXN7, SCAMP3, RAB14, GSN, SLC30A10, NHSL1, SERTAD4, CORO2A, SFR1, SMAD3, OTULINL, ARHGEF6,
SLC25A35, HES1, OSBPL8, GFRA3, PTPN1, GALK2, FBXO27, NTAQ1, JAKMIP2, SCD, RNF145, HOXC4, ABHD2, SLC25A16, XRCC6, DESI1, ABCF1, HIF1A, SMAP1, BLM, YJU2, GSE1, MTUS1, KSR2, AIFM2,
SLC14A2, PRSS23, PCDH19, AGTPBP1, MAP2K5, KBTBD6, RNF103, ZBTB2, PDE4B, SETD7, STAT3, AP1G1, ABCA7, MCRS1, WASHC4, TGFB1, NCSTN, COPA, PAM, WBP4, ELF1, GPR137C, DCAF7, CCSAP, WDFY2,
TNFRSF19, PGK1, PSD3, CTBP2, SNAPC5, TRIM35, PTK2B, SIAH1, TOM1L1, SLC12A2, DYNLL1, RAB9A, PMAIP1, SHQ1, STK40, SYNE3, TMBIM4, GALNT7, IQGAP1, CDKN2D, XPO1, EDEM2, TOPORS, NDFIP2, SOCS2,
THUMPD3, ADPRHL1, RCAN1, MOB4, GEMIN8, DACH1, FLVCR1, DOCK9, SCARB1, NEGR1, ECI1, CPVL, NUP42, ATR, DR1, DNAAF8, ANKS3, UAP1, ADRB2, SCGB1A1, SNX9, HIRIP3, SERPINB8, BCL6, MT2A,
MKRN2OS, NSUN3, DHFR2, DCLK1, FGFRL1, DLD, RIMBP3C, RIMBP3B, GABARAPL1, WBP1L, SGK3, C11orf65, GSTK1, ZNF233, NTRK2, HOXB9, SPRED2, PRUNE2, NBR1, HSF2, FBXO16, CUL1, DNAJB4, ZNF589, RTL8B,
LGALS1, MBD1, SEC23B, PCMT1, TOP3B, MMACHC, CCDC163, BRD2, TLX1, LXN, HOXA11, ZNF449, MICA, UBE2L3, HOXD11, EFNA5, POLR3G, MBLAC2, GLRX, EFNB2, PPP1R3F, ARHGAP24, SEPTIN6, CLASP2, SETDB1,
RNF43, DMXL1, GXYLT1, ALKBH5, TMT1B, ZNF326, CMKLR2, HYKK, SLC3A2, PLEKHA5, GBA1, NRN1L, ADAM15, MED31, C17orf100, ORMDL3, NCOR2, KLHL32, ADISSP, TPR, ODR4, PTPRG, HOXB4, KCNAB2, SHF,
AFG1L, ACBD3, VPS11, BRWD1, DLX2, DEPDC7, UTP3, RUNX1, COA3, CNTD1, GCNT2, RANBP3L, DUSP6, PRR3, GNL1, EOLA1, NAGK, PIK3CB, PPP1R12A, GLS, SSTR5, MPP2, ASF1A, COXFA4, XPO5,
POLH, PITX2, PBLD, IGFL4, HNRNPH3, RPL22L1, SPATA1, INTS3, GNG5, PALM3, PRRC2B, DENND2B, ZNF576, MAST4, IRGQ, CLIC1, RUNX2, STX16, GSX1, NLGN1, SLC49A4, HSPBAP1, BHLHE40, EXD1, CHP1,
SH3BP4, CNOT2, WDR43, MBNL2, LTBP1, HOXC5, COL13A1, SEMA4B, MMP28, ACIN1, DNAH6, SLC71A1, PAXBP1, EYA1, QSER1, THOC2, SMOC1, TBC1D4, SLX9, RASSF7, LMNTD2, TMEM191C, KIAA1586, ZZEF1, CYB5D2,
ZNF775, POLR2J3, RB1CC1, BACH1, GSTT2B, GSTT2, DDT, USP54, PHACTR1, IQSEC2, WDR74, JMJD1C, PPP2R2B, FBXW7, CACHD1, ITPRIP, COIL, ATOH8, NEO1, AHCYL1, ACTR3, STIL, MTARC1, RBM45, RASAL2,
SELENOO, SEMA6D, HNRNPUL1, GPSM3, TMEM184A, SPRY2, P3H2, GLCE, TRERF1, SEMA5B, ADCK1, LOC112694756, SMN2, SMN1, PAPLN, CDK11B, BMERB1, MED10, ZNF790, COX7A2L, ZNF740, PURA, CSAD, MATCAP2, PTPRD,
PTPRM, CDK19, AMD1, ADRA1A, NCALD, COLEC12, TMEM9, DENND1B, ECT2, PDE4D, SUV39H1, ETV4, BACH2, TNRC6B, CCDC177, RNF220, CDK11A, TRAF4, HERC5, CSNK1D, METTL15, KIF18A, FERMT3, ATF2, DNM1L,
PYROXD1, LGI1, GTF2H2C_2, GTF2H2C, ATP7A, NTNG2, RELA, PACSIN2, ATG5, SCGB1D2, ITIH4, EIF2B5, PDCL3, MPND, GPR37, DCDC2, ISYNA1, DHX33, C10orf105, MAPRE2, LNPEP, SH3BP2, JADE1, BHLHE22, AJM1,
THADA, PRC1, ASNS, ACVR1, MEX3B, ASH2L, UBA1, MRPL34, USP8, FAM174A, PLEKHG5, NRIP1, HOXC6, PSD, PIK3R3, FBXL15, ISCU, TOM1, SLC11A2, CIROZ, AKIRIN2, USP32, TMEM50A, TMEM120A, CMC2,
SULT1C2, KLHL20, KDM2A, EIF4A1, CHD6, PPM1H, KCNJ8, C3orf80, PHOSPHO1, PRIM2, DLX5, VAC14, ZNRD2, EXTL2, PSMD9, HPD, AKAP10, TRIM36, FAM107B, PTER, NRSN2, RALGAPA1, ATOSA, BBS12, ZNF608,
MEGF10, EPDR1, EFCAB14, ZBTB38, PAPSS2, NR2F1, ATXN3, LDHD, CCDC112, GPR101, DYRK1B, RMND5B, PDE4A, CCDC28B, ARHGAP5, USP47, MAGI2, IRS4, SMAD7, ZNF226, MAPK8, PCYT1A, GABPB2, FUNDC2, RAB24,
PRELID1, PPP1R3D, FAM217B, SLC7A11, NEBL, EXPH5, SH3RF2, TMEM52, PTPN23, LAMP1, GOLGA5, CDC42EP4, AIG1, KRT13, CXCL2, LZTS2, CYREN, CIC, BRPF1, TCP11L2, RANGRF, LRIG3, PHF21A, ZNF687, GBE1,
ANKRD12, KCNK1, GALNT5, ZNF281, SHKBP1, MDM4, HNRNPF, PPP4R3A, CATSPERG, ZZZ3, ZNF487, RBM42, PLAUR, MIS12, MEF2C, DERL2, LAMTOR4, ATP5IF1, GAB1, TAB1, HACD3, ANO6, TBX3, STRN3, SLC7A2,
AQP10, AP4S1, NRARP, MMADHC, HSBP1L1, RIMBP3, BTBD1, TSACC, ORC2, CCT3, SSH2, NRG2, MYCBP2, MED14, ENO2, SNX25, RSPH3, CFAP97, CASTOR2, RAB6D, GLIPR1L2, VARS1, SLX1B, SLX1A, PIP4P1,
BOLA2B, BOLA2, ANK2, ZDHHC13, KCNQ5, CDK12, RESF1, VPS13A, RHEBL1, MS4A8, INTS6L, ARFGAP3, SEPTIN9, FBXW2, CHST8, TGFBR2, SKIDA1, ZNF184, SQSTM1, APC, ABCD2, RAB3IP, POU2F1, NDST1, GRHL3,
EIF4EBP2, DNAJC9, DIAPH1, ERGIC3, DPH5, ATF1, WDR55, LURAP1L, IRF5, ULK4, TTLL7, PPT2, KLF7, KIFAP3, ZFP64, GPR176, FTH1, ITGB3BP, EFCAB7, DCLRE1B, AP4B1, ANKDD1B, TOB2, RRAS, DLC1,
GABPA, ATP5PF, SKAP2, PROCR, ZNF888, OXR1, LIN37, PYGL, SEMA3C, RNF44, ZSCAN20, ZNF3, YPEL5, LSM5, LRRC45, CENPX, AVL9, RAD51B, GADD45A, SERPINB1, MC1R, AGL, PAQR4, BOLA2-SMG1P6, ZNF107,
DHRS4L1, WDR76, C1GALT1C1L, SCN4B, MAN2C1, TTC13, L3HYPDH, PNRC2, RMND1, NBEA, MAB21L1, DCPH1, ZYX, SERTAD3, GPRC5C, FOXB1, SPAG9, AIRIM, MINDY2, DLL3, RSU1, GNPAT, FAM3C, ERLIN1, FSAF1,
SETBP1, ONECUT2, FLOT1, TMEM259, PNMA2, ARIH1, SOX9, STX18, ZNF438, MARK1, HHAT, FBXO4, DSE, STIP1, RTN4, RNF38, TBC1D22A, LRRC57, HAUS2, TM9SF4, SPEF2, NEUROG2, CLTC, NUP155, THAP11,
PLPP3, VAV3, PDE1B, MAP4K1, EIF3K, MICAL3, PARP2, ZNF232, TNK2, CLN3, NFE2L2, DBNDD2, TCAF2, VPS33A, GTF2H2, ZNF529, CCAR2, VIM, TRMO, PKM, CENPM, PRKAG2, NDST4, ERBB3, TXNDC17,
SPATA9, RHOBTB3, RGS16, KIAA0753, DYM, SLC35E1, RFFL, B4GALT3, AZIN1, SLC25A13, PRDM10, GOLGA3, ZFAND6, GPAM, CEP120, SRCAP, SNRNP35, LOC730183, PHF3, PDE10A, CCPG1, PIERCE2, UVRAG, SUGT1, STAT6,
PCDH9, KAAG1, CBFA2T2, COPS7A, USP9X, TIAM1, TPK1, TERF1, DUT, C18orf32, DYRK1A, ASB1, DONSON, SETD2, FHL1, CNIH3, MCTS1, GDPD1, ACP3, ABCA3, HMGA2, REEP5, PRICKLE3, IFI30, SLC4A8,
OLIG2, SDC1, BECN1, WHRN, MAGEF1, CNNM1, TXNIP, BFSP1, UHMK1, PMF1-BGLAP, PMF1, NUP35, MAPKAPK3, ZMYND12, PPCS, CCDC30, NMNAT1, LZIC, KCND1, HIPK1, CFAP43, ANKS1B, SLC6A8, PNCK, REV3L,
PPIB, NAGLU, SIPA1, SETD1A, AP3S1, ZNF684, EPN3, CREBL2, WDR44, POLR2B, LIG4, ABHD13, UBR4, SLC25A10, RNF125, IST1, HIVEP3, DDX3X, ALCAM, DST, BEND6, NOD1, HOXB3, SHC4, ZMYM6,
ZFP30, TXNDC11, IRF2, HMGN4, FAAH2, DAGLB, ADCK5, TRIM38, MBD4, LRP6, IFT122, CDK8, ADAMTS6, POLA1, NEUROG1, FREM1, FAM151B, ETS2, RPUSD4, OSBPL7, KLHL12, SIRAL1, HOXB13, ZNF285CP, COL8A1,
CFAP20, CEND1, SGTB, NUDT4B, NLN, KDM5C, AVPI1, MTMR8, NOL12, KAT6B, CNTN1, FRAT1, INPP5F, DHX36, KAT5, TRIM8, PRR14, OSER1, KIF14, OGFRL1, KAT2B, INPP5K, CASC3, ZNF761, SYNJ1,
SRSF11, H3C2, GPC5, DTWD2, TBK1, ARRDC3, APLN, SLC12A9, RNASE4, RBP5, DENR, CLSTN3, ANG, TBL1X, SUPT3H, PHLDA1, PDK1, BAG6, RHEB, EBNA1BP2, CFAP57, GPHRB, PLK1, DNAJB12, VWCE,
USP48, ZNF48, SKIC3, RAB11A, COQ8B, CSTPP1, ARSK, RPS29, MSL2, PIGM, NUDCD1, SORBS1, LSM14B, KIF5B, CSTF2T, ASXL2, SLC16A2, SHTN1, LOC388282, H4C15, H4C14, GTF2H4, ARFGEF2, ULBP2, TTF2,
CEP126, MLH1, EPM2AIP1, MSL3, BMPER, BCL2L1, ZNF133, TMEM255A, ADARB2, SINHCAF, MYO1E, HLA-DQA1, WASHC2C, ARL4C, ZNF410, MRTFA, EGR1, TEF, BAIAP2, ALDH7A1, ZNF451, TSC22D3, SEC31A, PGS1, MCOLN3,
LOXL3, HSPA9, EPRS1, DOK1, SMG7, CEBPG, SLC25A45, DENND4B, TSHZ3, HTR3A, BMAL1, RPGRIP1L, RHOT1, RBM22, P2RY1, MANSC1, GGNBP2, FTO, ASPH, PAIP2B, ICE1, EMB, VPS13C, RASA1, MYG1,
SLC37A4, PTPN13, HNRNPH2, DRC8, DTNBP1, TCF4, MAML3, IFNAR1, STON2, DYNLRB1, CA11, ATF6, ATAD3A, ZNF575, NR4A1, ANAPC5, ABLIM1, ZKSCAN3, TIAL1, ATXN2L, PLPP5, NCOA3, MYCBP, L3MBTL4, GPR158
